Set: Metastatic Gastric Carcinoma
Species: Homo sapiens
Database: Harmonizome dataset DisGeNET Gene-Disease Associations
Link: https://www.disgenet.org/browser/0/1/0/C4727169
Set type: disease
Association: gene-disease associations curated from genetic association studies
Measurement: genetic association by data aggregation from genome-wide association and other genetic association studies

Genes (10):
- CCR6 (C-C motif chemokine receptor 6)
- CDKN2A (cyclin dependent kinase inhibitor 2A)
- EGFR (epidermal growth factor receptor)
- ERBB2 (erb-b2 receptor tyrosine kinase 2)
- GOLM1 (golgi membrane protein 1)
- HPSE (heparanase)
- MMP13 (matrix metallopeptidase 13)
- TIMM8A (translocase of inner mitochondrial membrane 8A)
- TNFRSF10D (TNF receptor superfamily member 10d)
- TNFSF10 (TNF superfamily member 10)
